GO term: regulation of transcription by RNA polymerase II
Species: Saccharomyces cerevisiae S288C
Database: Gene Ontology annotations
Description: Any process that modulates the frequency, rate or extent of transcription mediated by RNA polymerase II.
Identifier: GO:0006357
Synonyms: regulation of transcription from Pol II promoter; regulation of transcription from RNA polymerase II promoter
Parent terms: is a regulation of DNA-templated transcription
Regulates: regulates transcription by RNA polymerase II
Child terms with annotated genes: negative regulation of transcription by RNA polymerase II (158); carbon catabolite regulation of transcription from RNA polymerase II promoter (4); positive regulation of transcription by RNA polymerase II (338); regulation of transcription initiation by RNA polymerase II (45); regulation of ribosomal protein gene transcription by RNA polymerase II (20)
Aspect: biological process
Evidence codes: HGI high-throughput genetic interaction; IBA biological aspect of ancestor; IDA direct assay; IEA electronic annotation; IGI genetic interaction; IMP mutant phenotype; IPI physical interaction; ISA sequence alignment; ISS sequence or structural similarity; NAS non-traceable author statement

Genes annotated directly (142):
- SEF1 (Sef1p): involved in, IDA PMID:39565215
- MATALPHA1 (transcriptional co-activator mating type protein alpha): involved in, IMP PMID:6337727
- CYC8 (transcription regulator CYC8): involved in, IMP (part of regulation of fatty acid biosynthetic process) PMID:9280286
- CAF16 (putative ATP-binding cassette family ATPase CAF16): involved in, IMP PMID:11113136
- RPD3 (histone deacetylase RPD3): involved in, IGI with NDD1 (part of G2/M transition of mitotic cell cycle) PMID:17908798; IGI with CLN3 (part of G1/S transition of mitotic cell cycle) PMID:19823668; IGI with HOS3 (part of G1/S transition of mitotic cell cycle) PMID:19823668; IPI with WHI5 (part of G1/S transition of mitotic cell cycle) PMID:19823668; 1 more
- IMP21 (Imp21p): involved in, IMP PMID:7496532
- RFM1 (Rfm1p): involved in, NAS PMID:12612074
- ARP4 (Arp4p): involved in, IDA PMID:10911987; IBA
- SCH9 (serine/threonine protein kinase SCH9): involved in, IMP (part of cellular response to oxidative stress) PMID:17568771
- SEN1 (DNA/RNA helicase SEN1): involved in, IMP (part of DNA damage response) PMID:23741394
- SNT2 (DNA-binding E3 ubiquitin-protein ligase SNT2): involved in, IDA (part of cellular response to oxidative stress) PMID:23878396; IMP (part of cellular response to oxidative stress) PMID:23878396
- SPT7 (SAGA histone acetyltransferase complex subunit SPT7): involved in, NAS PMID:15647753; IDA PMID:25216679; IBA; IEA
- RRD1 (peptidylprolyl isomerase RRD1): involved in, IMP (part of cellular response to stress) PMID:21129186; IPI with RPO21 (part of cellular response to stress) PMID:21129186
- RTG3 (Rtg3p): involved in, IDA PMID:22956768; IBA
- SPT21 (Spt21p): involved in, IMP PMID:8035801; IBA
- INO80 (chromatin-remodeling ATPase INO80): involved in, IMP (part of cellular response to stress) PMID:19620280
- CBF1 (Cbf1p): involved in, IMP (part of cellular response to methionine) PMID:7891681
- SUB1 (chromatin-binding transcription coactivator SUB1): involved in, IDA (part of cellular response to stress) PMID:19204085; IGI with HOG1 (part of cellular response to stress) PMID:19204085; IMP (part of cellular response to stress) PMID:19204085
- CTI6 (Cti6p): involved in, NAS PMID:22177115
- TAF14 (TATA-binding protein-associated factor TAF14): involved in, IDA PMID:28249159; IBA
- CSR2 (Csr2p): involved in, IGI with GAL3 PMID:12444972; IMP PMID:12444972
- FCP1 (protein serine/threonine phosphatase): involved in, IGI with RPO21 PMID:10445027; IMP PMID:10445027; IGI with RPB2 PMID:12370301; IEA
- TAF12 (Taf12p): involved in, NAS PMID:15647753; IDA PMID:25216679
- ELP4 (Elongator subunit ELP4): involved in, IMP PMID:11689709
- GAT3 (Gat3p): involved in, IBA; ISS PMID:10392447
- SUM1 (Sum1p): involved in, NAS PMID:12612074
- PCL9 (Pcl9p): involved in, IPI with WHI5 (part of G1/S transition of mitotic cell cycle) PMID:19823668
- ARP9 (Arp9p): involved in, IDA PMID:28249159; IBA
- YAP3 (Yap3p): involved in, IDA PMID:9372930
- CTR9 (Ctr9p): involved in, IMP (part of G1/S transition of mitotic cell cycle) PMID:10219085
- RXT2 (Rxt2p): involved in, NAS PMID:22177115
- SWI3 (Swi3p): involved in, IDA PMID:28249159
- CST6 (Cst6p): involved in, IDA (part of cellular response to stress) PMID:27143390; IBA
- RSC9 (Rsc9p): involved in, IMP PMID:11931764
- HOG1 (mitogen-activated protein kinase HOG1): involved in, IDA (part of cellular response to osmotic stress) PMID:23178807
- ELP2 (Elongator subunit ELP2): involved in, IMP PMID:11689709
- MET32 (Met32p): involved in, IDA PMID:9199298; IGI with MET4 PMID:9199298
- SUS1 (Sus1p): involved in, NAS PMID:15647753; IDA PMID:25216679; IBA
- SPT20 (Spt20p): involved in, NAS PMID:15647753; IDA PMID:25216679; IBA
- ELP6 (Elongator subunit ELP6): involved in, IMP PMID:11689709
- REB1 (DNA-binding protein REB1): involved in, IMP PMID:27601258
- SPT8 (SAGA complex subunit SPT8): involved in, IDA PMID:25216679; IEA
- ICR1 (ncRNA): involved in, IDA PMID:19805129; IGI with CTI6 PMID:19805129; IMP PMID:19805129
- MSN2 (stress-responsive transcriptional activator MSN2): involved in, IGI with MSN4 PMID:17914901
- AZF1 (Azf1p): involved in, IDA PMID:11839825; IMP PMID:11839825; IBA
- DEP1 (Rpd3L histone deacetylase complex subunit DEP1): involved in, IMP PMID:21646424; NAS PMID:22177115; IMP PMID:8056324
- SGF73 (deubiquitination module subunit SGF73): involved in, NAS PMID:15647753; IDA PMID:25216679; IBA
- IME1 (transcription factor IME1): involved in, IMP PMID:8205723
- ADA2 (chromatin-binding transcription regulator ADA2): involved in, NAS PMID:15647753; IMP PMID:18950642; NAS PMID:21734642; IDA PMID:25216679; 2 more
- TOP1 (DNA topoisomerase 1): involved in, IMP PMID:1660829
- ESA1 (NuA4 histone acetyltransferase complex catalytic subunit ESA1): involved in, IMP PMID:11036083; IBA; IEA
- RTT109 (H3 histone acetyltransferase RTT109): involved in, IMP (part of cellular response to stress) PMID:19620280
- TEN1 (Ten1p): involved in, IMP PMID:31006804
- SWI5 (DNA-binding transcription factor SWI5): involved in, IMP (part of G1/S transition of mitotic cell cycle) PMID:10409653; IBA
- MOT1 (DNA-binding ATPase): involved in, IDA PMID:9234740
- IKI3 (Elongator subunit IKI3): involved in, IMP PMID:11689709
- AHC2 (Ahc2p): involved in, NAS PMID:21734642
- CHD1 (chromatin-remodeling ATPase CHD1): involved in, NAS PMID:15647753; IDA PMID:25216679
- GTS1 (Gts1p): involved in, IPI with SRB5 PMID:16911513
- USV1 (Usv1p): involved in, IMP (part of cellular response to salt stress) PMID:18667581; IEA
- EAF7 (Eaf7p): involved in, IMP PMID:15353583; IPI with EAF7 PMID:15353583; IBA
- VHR1 (Vhr1p): involved in, IMP (part of cellular response to biotin starvation) PMID:16533810; IMP (part of cellular response to biotin starvation) PMID:21278159
- PWR1 (ncRNA): involved in, IDA PMID:19805129; IMP PMID:19805129
- SPT3 (transcriptional regulator SPT3): involved in, NAS PMID:15647753; IDA PMID:25216679; IEA
- HPC2 (Hpc2p): involved in, IMP (part of G1/S transition of mitotic cell cycle) PMID:1406694
- MET28 (Met28p): involved in, IMP PMID:8665859; IBA
- SKN7 (kinase-regulated stress-responsive transcription factor SKN7): involved in, IMP (part of cellular response to oxidative stress) PMID:17965252; IBA
- ARP7 (Arp7p): involved in, IDA PMID:28249159; IBA
- STB1 (Stb1p): involved in, IGI with CLN3 (part of G1/S transition of mitotic cell cycle) PMID:10409718; IMP (part of G1/S transition of mitotic cell cycle) PMID:18794370
- ACE2 (DNA-binding transcription factor ACE2): involved in, IMP (part of G1/S transition of mitotic cell cycle) PMID:10409653; IMP (part of G1/S transition of mitotic cell cycle) PMID:1730413; IBA
- SNF2 (SWI/SNF catalytic subunit SNF2): involved in, IDA PMID:28249159
- UME1 (Ume1p): involved in, NAS PMID:22177115
- HMLALPHA1 (transcriptional co-activator mating type protein alpha): involved in, ISA PMID:7034964
- YAP1 (DNA-binding transcription factor YAP1): involved in, IDA (part of cellular response to oxidative stress) PMID:11056165
- MET31 (Met31p): involved in, IDA PMID:9199298; IGI with MET4 PMID:9199298; IMP PMID:9199298
- PAF1 (Paf1p): involved in, IMP (part of G1/S transition of mitotic cell cycle) PMID:10219085; IMP PMID:11884586
- CCR4 (CCR4-NOT core exoribonuclease subunit CCR4): involved in, IPI with CDC39 PMID:10490603; IPI with NOT3 PMID:10490603; IPI with CDC36 PMID:10490603; IPI with POP2 PMID:10490603; 1 more
- TUP1 (chromatin-silencing transcriptional regulator TUP1): involved in, IMP (part of regulation of fatty acid biosynthetic process) PMID:9280286; IBA
- WHI5 (transcriptional repressor WHI5): involved in, IGI with CLN3 (part of G1/S transition of mitotic cell cycle) PMID:19823668; IGI with PHO85 (part of G1/S transition of mitotic cell cycle) PMID:19823668; IBA
- SIN3 (transcriptional regulator SIN3): involved in, IGI with NDD1 (part of G2/M transition of mitotic cell cycle) PMID:17908798; NAS PMID:22177115
- PHO85 (cyclin-dependent serine/threonine-protein kinase PHO85): involved in, HGI with CDC28 (part of G1/S transition of mitotic cell cycle) PMID:15738404; IGI with CLN3 (part of G1/S transition of mitotic cell cycle) PMID:19823668; IGI with WHI5 (part of G1/S transition of mitotic cell cycle) PMID:19823668; IGI with HOS3 (part of G1/S transition of mitotic cell cycle) PMID:19823668; 1 more
- MRE11 (MRX complex nuclease subunit): involved in, IMP (part of meiotic cell cycle) PMID:17396017
- YRR1 (Yrr1p): involved in, IDA (part of cellular response to oxidative stress) PMID:9767597; IGI with PDR3 (part of cellular response to oxidative stress) PMID:9767597; IGI with SNQ2 (part of cellular response to oxidative stress) PMID:9767597; IGI with PDR1 (part of cellular response to oxidative stress) PMID:9767597; 2 more
- SET1 (histone methyltransferase SET1): involved in, IGI with RAD53 (part of cellular response to stress) PMID:16959218; IMP (part of cellular response to stress) PMID:16959218
- TOD6 (Tod6p): involved in, IMP PMID:19158363
- CLN3 (cyclin CLN3): involved in, IGI with WHI5 (part of G1/S transition of mitotic cell cycle) PMID:19823668; IGI with PHO85 (part of G1/S transition of mitotic cell cycle) PMID:19823668; IMP (part of G1/S transition of mitotic cell cycle) PMID:19823668
- SPN1 (transcription factor SPN1): involved in, IGI with SPT15 PMID:12524336; IGI with SPT4 PMID:12556496; IGI with SPT5 PMID:12556496; IPI with RPO21 PMID:12556496; 2 more
- EAF3 (Eaf3p): involved in, IMP PMID:11036083; IBA
- ASF1 (nucleosome assembly factor ASF1): involved in, IMP (part of cellular response to stress) PMID:19620280
- MET30 (ubiquitin-binding SDF ubiquitin ligase complex subunit MET30): involved in, IMP (part of G1/S transition of mitotic cell cycle) PMID:15870262; IBA
- DOT6 (Dot6p): involved in, IMP PMID:19158363
- SNF6 (Snf6p): involved in, IDA PMID:28249159
- STD1 (Std1p): involved in, IMP PMID:7667094
- NGG1 (histone acetyltransferase NGG1): involved in, NAS PMID:15647753; NAS PMID:21734642; IDA PMID:25216679; IBA
- NUT1 (Nut1p): involved in, IMP PMID:9671481; IEA; IBA
- EPL1 (Epl1p): involved in, IDA PMID:10911987; IEA; IBA
- RTF1 (RNA polymerase-associated protein): involved in, IGI with PAF1 PMID:11884586; IBA
- CAF4 (Caf4p): involved in, IMP PMID:11113136; IPI with CCR4 PMID:11113136
- BRR6 (Brr6p): involved in, IMP PMID:30133335
- YRM1 (Yrm1p): involved in, IDA PMID:14512416; IMP PMID:14512416
- SMY2 (Smy2p): involved in, IMP PMID:36288698
- TAF10 (Taf10p): involved in, NAS PMID:15647753; IDA PMID:25216679
- SWP82 (Swp82p): involved in, IDA PMID:28249159
- SNF11 (Snf11p): involved in, IDA PMID:28249159
- SDS3 (Sds3p): involved in, NAS PMID:22177115
- UBP8 (ubiquitin-specific protease UBP8): involved in, NAS PMID:15647753; IDA PMID:25216679; IBA
- TAF9 (chromatin modification protein): involved in, NAS PMID:15647753; IDA PMID:25216679
- RVB2 (RuvB family ATP-dependent DNA helicase reptin): involved in, IMP PMID:11278922; IBA
- RTG1 (Rtg1p): involved in, IDA PMID:22956768; IEA
- SWI1 (Swi1p): involved in, IDA PMID:28249159; IBA
- PHO23 (Pho23p): involved in, NAS PMID:22177115
- ZAP1 (Zap1p): involved in, IMP (part of cellular response to zinc ion starvation; has input ZRT1) PMID:9271382; IMP (part of cellular response to zinc ion starvation; has input ZRT2) PMID:9271382; IMP (part of cellular response to zinc ion starvation; has input ZRT1) PMID:9786867; IMP (part of cellular response to zinc ion starvation; has input ZAP1) PMID:9786867; 2 more
- RVB1 (RuvB family ATP-dependent DNA helicase pontin): involved in, IMP PMID:11278922; IBA
- HOS3 (histone deacetylase): involved in, IGI with CLN3 (part of G1/S transition of mitotic cell cycle) PMID:19823668; IGI with RPD3 (part of G1/S transition of mitotic cell cycle) PMID:19823668; IGI with PHO85 (part of G1/S transition of mitotic cell cycle) PMID:19823668; IPI with WHI5 (part of G1/S transition of mitotic cell cycle) PMID:19823668
- AHC1 (Ahc1p): involved in, NAS PMID:21734642
- RXT3 (Rxt3p): involved in, NAS PMID:22177115
- RTT102 (Rtt102p): involved in, IDA PMID:28249159
- SNF4 (AMP-activated serine/threonine-protein kinase regulatory subunit SNF4): involved in, IGI with SNF1 PMID:2557546
- GSM1 (Zn(II)2Cys6 transcription factor GSM1): involved in, IDA PMID:16785442; IMP PMID:16785442
- MSA2 (Msa2p): involved in, IPI with SWI4 (part of G1/S transition of mitotic cell cycle) PMID:18160399
- TRA1 (histone acetyltransferase TRA1): involved in, NAS PMID:15647753; IDA PMID:25216679
- HTZ1 (histone H2AZ): involved in, IGI with SNF2 PMID:11081628; IMP PMID:11081628
- GAT2 (Gat2p): involved in, IBA; ISA PMID:10392447
- MSA1 (Msa1p): involved in, IMP (part of G1/S transition of mitotic cell cycle) PMID:18160399; IPI with MBP1 (part of G1/S transition of mitotic cell cycle) PMID:18160399; IPI with SWI6 (part of G1/S transition of mitotic cell cycle) PMID:18160399
- SAP30 (Sap30p): involved in, NAS PMID:22177115
- SNF5 (Snf5p): involved in, IDA PMID:28249159
- CUP2 (Cup2p): involved in, IMP PMID:2674688
- HFI1 (Hfi1p): involved in, NAS PMID:15647753; IDA PMID:25216679; IBA
- HST1 (histone deacetylase HST1): involved in, NAS PMID:12612074
- CDC39 (CCR4-NOT core subunit CDC39): involved in, IPI with CCR4 PMID:10490603; IPI with POP2 PMID:10490603
- SGF11 (SAGA histone acetyltransferase complex subunit SGF11): involved in, IMP PMID:15282323; NAS PMID:15647753; IDA PMID:25216679
- GCN5 (histone acetyltransferase GCN5): involved in, NAS PMID:15647753; NAS PMID:21734642; IDA PMID:25216679; IDA PMID:28426094
- TAF5 (chromatin modification protein): involved in, NAS PMID:15647753; IDA PMID:25216679
- TAF6 (TATA-binding protein-associated factor TAF6): involved in, NAS PMID:15647753; IDA PMID:25216679
- SGF29 (Sgf29p): involved in, NAS PMID:15647753; NAS PMID:21734642; IDA PMID:25216679
- HSF1 (stress-responsive transcription factor HSF1): involved in, IDA PMID:3044612; IBA
- RAD26 (DNA-dependent ATPase RAD26): involved in, IMP (has input RPB2) PMID:23991048; IMP (part of DNA damage response) PMID:23991048
- CIN5 (Cin5p): involved in, ISA PMID:11179441
- STB5 (Stb5p): involved in, IMP (part of cellular response to oxidative stress) PMID:16914749
- RTG2 (Rtg2p): involved in, IMP (happens during cellular response to nitrogen compound) PMID:11687605; IMP PMID:8422683; IBA
- SNF12 (Snf12p): involved in, IDA PMID:28249159
- MIG3 (Mig3p): involved in, IMP (happens during cellular response to glucose stimulus) PMID:23275883

Genes annotated directly: involved in, IBA (49):
HAP5, SKO1, SRL3, TEC1, UPC2, RFX1, ACA1, HCM1, YOR338W, FZF1, ECM22, STP1, HAP1, NRG1, SAS3, SFH1, SWD3, RSC58, STP2, ARO80, MOT3, MET4, SRB7, IFH1, CRZ1,
SFL1, HDA2, NTO1, OPI1, MGA1, HAP2, SAS5, FUN19, CRF1, YHP1, HAP3, FKH2, PHO2, NRG2, YOX1, GAT4, SOH1, YAF9, RCO1, FKH1, HMS2, ENV11, SNT1, WAR1

Genes annotated directly: involved in, IEA (44):
ASG1, CCL1, CEP3, CHA4, COM2, CSE2, CTK2, DAL80, EDS1, GAL11, GAT1, GLN3, GZF3, HMRA1, MAL13, MAL33, MAL63, MED1, MED11, MED7, NUT2, PGD1, PUL4, PZF1, RDR1,
RGM1, ROX3, RTR1, RTR2, SPT5, SRB5, SRB6, SRB8, SSN2, SSN3, SSN8, SSU72, STB4, TBF1, TEA1, URC2, YJL206C, YKL222C, YPR196W

Genes annotated directly: involved in, IEA; IBA (11):
RGR1, ADR1, MED8, MED4, SRB4, MED6, YGR067C, SRB2, SDD4, TDA9, RSF2

Complexes and other annotated entities (11):
- ADA complex: involved in, NAS PMID:21734642
- BUR1-BUR2 kinase complex: involved in, IEA
- General transcription factor complex TFIIE: involved in, IEA
- General transcription factor complex TFIIK: involved in, IEA
- General transcription factor TFIIH complex: involved in, IEA
- RPD3L histone deacetylase complex: involved in, NAS PMID:22177115
- RTG transcription factor complex: involved in, IDA PMID:22956768
- SAGA complex: involved in, IDA PMID:25216679
- SLIK (SAGA-like) complex: involved in, NAS PMID:15647753
- SUM1-RFM1-HST1 histone deacetylase complex: involved in, NAS PMID:12612074
- SWI/SNF chromatin remodelling complex: involved in, IDA PMID:28249159

Further genes annotated to more specific terms (263):
HAC1 SWI4 STB3 SPT6 CLA4 HTB1 TAF1 YGR122W CAF130 AFT1 KAE1 CET1 HAA1 INO4 TYE7 PDR3 RPA12 TAF7 FLO8 RPT1 ZNF1 VPS36 KAR4 ARG81 ARG82
DCP2 SUT1 NUP84 VIR1 HMRA2 SNF8 AFT2 XRN1 ABF1 PUT3 MAC1 RPI1 RPH1 HAL1 RAD9 RLM1 RPT6 DAL81 UME6 CTK3 RSC3 PHO4 HIR1 RAD4 PHD1
TOA2 MFG1 TAF8 CUP9 MED2 MGA2 WTM1 SIP4 CKA2 TBS1 POG1 CEG1 YLL054C YAR1 CKA1 SIP3 SGV1 CKB2 THI3 RME1 ITC1 PHO80 GIS1 MIT1 TAF2
RIO1 NRM1 PCC1 GCN4 TAF4 SEM1 VPS34 NDT80 SPT10 STH1 MIG2 ROF1 MIG1 LYS14 CDC73 ISW2 NUP133 RSP5 GAL4 BUD14 BMH1 PDR1 PSR1 HIR2 TOA1
GIM5 RGT1 TOS8 RTT106 HOT1 URE2 PPR1 HAP4 TAF11 RRP7 STE20 ASH1 SOD1 TAF13 ARR1 YAP6 DIG1 PLP1 YAP7 PSR2 NUP120 DIG2 ESS1 SIF2 KIN28
FPR1 PRR2 FAP1 RPT4 CDC36 LEO1 NAP1 GAL1 DAL82 RDS1 PRR1 BUR2 CGI121 BUR6 RIM101 DEF1 ARG80 GAL80 BOL2 HMO1 THP1 SPT23 CAD1 UGA3 HDA1
IZH2 SKS1 SKM1 GAL3 BUD32 SFP1 HMLALPHA2 OAF3 NOT3 STE12 BYE1 MSN1 MATALPHA2 FHL1 SPT16 HMT1 HDA3 YTA7 EUC1 RPT5 UTP22 CAK1 CAT8 VPS15 INO2
PDP3 HTA1 SAC3 GIM3 CKB1 RPT3 JHD1 ERT1 SIN4 GCR1 FRA1 SPT2 MSN4 YKE2 CDC28 TAF3 PLP2 WHI2 XBP1 SPT15 PFD1 JHD2 RPN4 NCB2 BCY1
POB3 POP2 GLC7 ROX1 RAP1 RSC30 THI2 MBP1 TFG1 NOT5 CDC31 HOS1 RDS2 RAD23 YAP5 RPM2 VPS25 MKS1 ISW1 MOT2 MSS11 SWC4 OAF1 SOK2 HST4
NPL3 GON7 PDC2 PDR8 CTK1 NDD1 SWI6 CKS1 HIR3 GTR2 HMS1 YNG1 RIM15 DAT1 PIP2 CAF40 SMP1 GCR2 DST1 LAP3 IXR1 RSC6 HAL9 YCR087C-A FUN30
EAF5 CAM1 BAS1 SUT2 MCM1 WTM2 SPT4 NRS1 YLR278C ADF1 IRC5 TOG1 LEU3
